# hsa-miR-873-3p

Organism: Homo sapiens
Source: DIANA-TarBase v9

Targets supported by HITS-CLIP (579):
UBE3C, NAB1, FAAP100, EBF1, RUSC1, USP14, TAOK1, SUPV3L1, ENOX1, CCAR1, ENSG00000259529, TSPAN7, REC8, JADE1, IFT81, NIPBL, MMP24, SARS1, ANKHD1-EIF4EBP3, SYNC, CSNK2A1, CYTH2, RAD50, GLRX, SLC17A7,
CREBBP, BTBD6, TIMM23B-AGAP6, RAPGEF2, SYN2, ITGA6, RABGAP1L, KLHL3, RIMS1, NRAS, PCDH9, MARF1, INSR, ADAMTS1, SLC6A1, ZFHX4, SEC14L1, NFIL3, AMOT, HSPA9, TTC21B, TBC1D32, FBXL4, H2AC11, RLIM,
GPM6B, RCOR3, NCOA7, RALGPS1, USP9X, VAT1L, VSTM2A, KCNQ2, HECTD1, SMC1A, ADIPOR2, CADPS, ITPR1, DIXDC1, ZNF706, ECHDC1, SRRM1, SEC23B, GAS2L3, GART, KLHL7, KIAA1549L, PLXNA2, ZBTB44, ESD,
WDFY4, DCAF4, PHLPP2, CHMP5, TPGS2, UXS1, RNF122, SF3B3, WDR45B, DST, RPL28, MAGED2, AP2A2, SORT1, TSPAN13, HNRNPUL1, HERC1, TSKU, PRKAR1A, HIRA, SNX14, NOTCH1, MMAB, EMILIN3, IRF2BP2,
ZMYM2, UBE2E1, GSK3B, PROX1, CELSR2, WAPL, C22orf39, FZD3, PCBP2, RSPRY1, BIRC6, AKAP9, ZBTB18, MIGA1, PCDHGA3, GDI1, ETV3, LRP10, SYNE2, CLCN6, STMN2, PHF6, GRIN2B, CTCF, NECAP1,
ACAT2, ANK3, SNTA1, WDR47, ELAPOR1, CLK1, ELAVL4, DDB1, NDUFB5, ATP2B2, KLHL12, ZNF687, CSRNP3, MTCL2, RAB7A, CCDC88A, GABARAP, G3BP2, SPIRE1, ILF2, PPP1R8, CCT5, CNTN1, WDR48, MXI1,
TGDS, ENSG00000284461, MACF1, YPEL5, CNDP2, SCAF11, RTN2, ARFGEF3, PLXNA4, ZFC3H1, RTKN2, LRP1B, CADM3, PI4KA, ERC1, MED23, TNRC6C, TNPO3, VCP, ANKHD1, APH1A, CCDC47, SFXN3, GRIA2, TNPO1,
MAGI3, ATP6V1A, PRKRA, PTPRN2, PCLO, NCOA1, NLGN2, TMEM38B, ATRNL1, SPIN1, RAB32, CELF3, AFF4, PCDHGA1, LAMC1, KCNJ9, SLC30A9, PLEKHO1, STAM, WIZ, PCDHGA6, NIN, NKRF, TUG1, GNL2,
RAB39B, PCDHGC5, PAM, PCDH7, CNR1, NRXN3, SLC4A10, SREK1IP1, MAML1, PCDHGA12, LRP1, KCTD16, CLVS1, PCDHGA5, BPGM, SAMD4B, ADAM22, TMEM131L, ENSG00000125695, UFM1, PLAT, PPP1R14A, GPR143, CENPI, EPB41L1,
MCM4, UTP6, ATP6V1G1, PCDHGC4, VPS41, CACNA1D, EPHA4, PHC3, VIP, ZMYND8, MRRF, FAM135A, ATP7A, MAST3, KDM3A, PHF2, NUDT9, KIF21A, DNAJB14, AP3M2, ZNF462, PARM1, PCDHGA10, ENSG00000262526, WSB2,
SLC12A2, SAMSN1, MAGED1, BAZ1B, CANX, PRR36, DNER, PDS5A, PLCL1, GPC5, RGR, ABCA2, COMMD7, YTHDF2, MARCHF5, EIF4A2, FBXL5, TNPO2, ADNP2, PCDHGB6, TMEM14A, TLN2, BCOR, MSL1, PREP,
MPDU1, INPP4A, TMOD3, GBA2, SLC24A2, SECISBP2L, FAT3, PLEKHG3, TENM2, GDF11, WDFY3, AKAP6, UNC80, PROSER1, ATP11A, MTMR2, TEAD1, CNIH1, CSNK1A1, MED14, H2AC8, DHX35, ESRRG, SF3B1, SOS2,
PLCXD3, FBXO10, TNR, FOXG1, NYAP2, SMURF1, RBM26, PAN3, ZBTB20, STRIP2, DIS3, SBNO1, ENSG00000283782, MAP2, PCDHGA8, CAMSAP1, PCDHGA7, H6PD, UTP25, CDKL5, PDCD6IP, PLEKHO2, CLU, ENSG00000285505, CNOT7,
ARHGEF7, MYADM, PTPRE, SC5D, TRIM23, CTIF, R3HDM1, DOP1A, HOMER1, CLIP1, OSBPL1A, MED13L, NUAK1, PTPRM, MAPK9, SYNPO2, BRD2, SMURF2, PPP1R16B, MARCKSL1, KIF13B, PITPNB, IRS2, CIZ1, CDK19,
IQCB1, UROS, IGF1R, BAZ2A, KLF7, DENND4C, CPT1A, BCL7B, CCNT1, ATP1A2, PEA15, HIP1R, ZBTB34, ABR, UBE4B, PRSS3, PGM2L1, PCDHB4, YWHAB, THRAP3, WDR26, ERBIN, RICTOR, PCDHGA2, CHTOP,
GNAI2, ITGA1, EIF4E, PCDHGB3, CHSY3, OBI1, FAM117B, SERINC1, NET1, NRXN1, KPNA3, PLEKHA1, COP1, ATP2B3, UBN2, SMC3, RAPGEF5, EPN1, MARCHF7, AP1G1, RELCH, GOLGA4, CLINT1, RALGAPB, AGFG1,
SFSWAP, LDB1, SLC20A1, TTC28, DCC, PRAF2, SIK3, PTDSS1, PMS1, CASZ1, CALM1, OSBPL8, PURA, KDM2B, SYT1, PCDHGB2, SYNGAP1, MAP3K2, NAAA, ELAVL2, ADD3, FKBP5, MGA, MIER3, ORMDL3,
NOVA1, PCDHGB1, KIF5C, ENSG00000258830, GGA1, GNG3, MTMR4, FOXK2, SF1, ZNF385D, AMER3, PCDH19, IRF9, TASOR, ULK2, HMGA2, UBE2K, PKNOX1, NR2C2, XRCC5, ARHGAP32, ATXN2, THSD7A, FAT1, PCDHGB5,
POGZ, CSNK1G3, RPS8, PCDHGC3, USP34, PPP2R1B, DDHD2, NAV1, RAP1GDS1, IKZF5, RAB5B, SLC3A2, TNKS2, ENSG00000288053, CLASP1, PTPRZ1, PPP1R7, HBEGF, CHIC1, PCDHGB4, CPNE5, RBM39, MET, PEX5L, MEF2D,
LTBP1, ATP11B, ORC3, DYRK1A, PSMF1, CDK2AP1, SEPTIN11, PIK3R1, MTA2, RC3H1, INVS, DIPK2B, PRMT2, ELK4, EHBP1, MAGOH, SYT13, HCN1, SCRN3, E2F4, KMT2A, SOCS7, IARS1, ZBTB43, HNRNPA1,
ZNF396, LIMK1, SOX11, CNP, NDFIP2, WDR44, NNT, ANKRD12, TPR, SCRN1, NAPEPLD, ECPAS, JMY, NAV2, STYX, SESN3, PCDHGA11, PCDHGB7, PCDHGA9, RBM6, NUMB, MTPN, SLC4A8, NRCAM, ARID4B,
RNF146, PRKDC, KTN1, GRM5, TPRG1L, MAP1B, DNAJC7, CAMTA1, SMG7, XPO4, DCUN1D3, ANKIB1, RFXAP, MIDN, ARRDC3, PTPN13, UBAP1, RSPH3, INTS3, MDN1, CHCHD2, MEF2A, MTRF1L, GBF1, BMPR2,
REPS2, SLC25A5, TENM4, MKLN1, IKBIP, RXFP3, SNX27, UNC45A, FBXW8, GRIN2A, OGT, MYT1L, SOX2, RBMS1, VPS4B, NIPSNAP1, IL15RA, LOC128706666, HNF1B, COBL, PCDHGA4, LRRC53, ENSG00000285382, ABLIM3, VPS13D,
MAP3K11, PPP5C, BCAS3, RABGEF1

Targets supported by HITS-CLIP, PAR-CLIP (75):
HSPH1 RAD21 ATP1A1 INIP UGCG WAC ATP1A3 FOXJ3 SUZ12 HIPK3 UBR4 NUCKS1 NCOA2 KAT6B SNTB1 YWHAG DYNC1H1 PCNX1 TNRC6B CAMSAP2 KANSL1 GATAD1 DENND5A TANC2 OXR1
PALLD CKAP5 ENC1 FKBP4 NUMA1 GOLGB1 KMT2D ASH1L NFAT5 CLTC PNISR CRKL ZFAND5 USP22 LARP4B LRRC8B SYNE1 FRS2 TFRC HECTD4 FN1 BLTP1 DROSHA SPRED2 PRRC2C
CELF1 ATP2B1 OSER1 ZER1 ABHD2 SNRNP200 NOLC1 R3HDM2 PCBP1 RPN1 ADNP CAND1 HIPK2 WNK1 RFX7 ALCAM ARID1A TFDP1 HERPUD1 FBXO30 SRSF1 PPP2R1A TMEM248 TCF20 SPTBN1

Targets supported by PAR-CLIP (514):
AAR2, AARS1, ABL2, ABRAXAS2, ACBD5, ACIN1, ACO1, ACTG1, ACTG2, ACVR1B, ADAM10, ADGRL2, ADIPOR1, AGO2, AHCYL1, AHNAK, AK2, ALDH9A1, ALKBH5, AMIGO2, AMMECR1L, AMOTL2, ANAPC15, ANKRD13D, ANKRD17,
ANKRD52, ANPEP, ANXA7, APP, ARAP3, ARF1, ARF6, ARFGEF2, ARHGEF11, ARHGEF2, ARHGEF5, ARID1B, ARID2, ASAP2, ASPM, ATAD2, ATF7, ATF7IP, ATG3, ATMIN, ATN1, ATP13A2, ATP1B1, ATP9A, ATXN7L1,
AUP1, BACH1, BAG6, BAP1, BAZ2B, BCL2L11, BCL9L, BLTP3A, BMI1, BPTF, BRD4, BTG2, BUB1, BZW2, C1orf216, C6orf62, C6orf89, CABIN1, CAPN2, CARM1, CCDC14, CCN1, CCNI, CCNL1, CCNL2,
CCT3, CD44, CDC37, CDC42EP1, CDC42SE1, CDC50A, CDC50B, CDCP1, CDK6, CDKN1B, CDYL, CEP97, CEPT1, CERS2, CHP1, CKAP4, CLSPN, CNOT2, CNOT3, CNOT4, COLGALT1, COPS2, COX10, CPSF7, CRELD1,
CRYBG1, CSE1L, CSNK1D, CSTF2T, CTNNB1, CUX1, CYB5D1, CYB5R4, CYP4F3, DCAF12, DCAF8, DDAH1, DHCR24, DHX8, DICER1, DMTF1, DNAJB13, DNAJB2, DNMBP, DNMT1, DOCK7, DSG2, DTL, DUSP5, DVL3,
DYNC1LI1, E2F1, E2F3, E2F7, E4F1, ECT2, EEF2K, EFNB1, EGFR, EHD1, EIF4EBP2, EIF4G2, ELOVL1, EMC2, EMSY, ENSG00000285404, ENTPD6, EPB41, ERH, ERRFI1, ETS1, ETV4, ETV6, EXOC2, EXT1,
EZH1, FAM91A1, FAR2, FBN1, FER, FERMT2, FKBP1A, FLI1, FLNA, FNDC3B, FOXM1, FSTL1, FURIN, FUT8, FXR2, FZD8, FZR1, G6PD, GAA, GABPA, GADD45A, GCC1, GCN1, GIGYF1, GMEB1,
GNA11, GNB1, GOLGA3, GPAT3, GPR149, GRAMD1A, GRWD1, GSK3A, GTF3C4, H1-0, HCFC1, HDAC7, HDGF, HERC2, HJURP, HNRNPAB, HNRNPL, HOXA11, HOXB9, HSPA8, HYCC2, IGF2BP2, IGFBP4, ILF3, INO80,
INTS1, INTS5, IQSEC1, IRAK1, IRS1, ISCU, IST1, ITGA2, ITSN2, JMJD8, KAT2A, KCMF1, KDM2A, KDM6A, KIF4A, KLHL24, KNTC1, KRIT1, LAD1, LAMA5, LCP1, LEPROTL1, LLGL2, LMNB2, LRIG3,
LSM14B, LTN1, LUC7L2, LUZP1, LYSMD1, MACROD2, MAL2, MAML2, MAP3K4, MATCAP1, MBTD1, MCM7, MCUR1, MEA1, MEF2C, MEST, METTL13, MFAP1, MGRN1, MKNK2, MLLT1, MRFAP1, MRTFA, MSX1, MT-CO2,
MT-ND1, MT-ND5, MXD1, MYCBP2, MYD88, MYO5B, MYPOP, NADK2, NCOA3, NDUFB9, NF1, NFE2L1, NFE2L2, NFIC, NHLRC2, NID1, NISCH, NKAPD1, NKIRAS2, NMT1, NOC2L, NOL11, NOP10, NOTCH2, NPEPPS,
NSD3, NSFL1C, NT5DC2, NUAK2, NUP153, NUP155, NUP93, OAS3, OCRL, OPRM1, ORC4, ORC5, OXA1L, OXSR1, PALM2AKAP2, PAN2, PANK3, PAPOLA, PAX9, PBX1, PCDHB2, PCGF3, PDCL, PDE7A, PDIA4,
PDZD8, PER1, PEX19, PFKM, PHF8, PHLDA3, PI4KB, PIAS1, PIK3C2B, PIK3R4, PIP4P1, PIP5K1A, PKN2, PLAGL2, PLEC, PLK1, PLS3, PLTP, PLXNA1, PLXNB2, PMPCB, PNPLA4, PNPO, POLD3, POLQ,
POM121C, PPHLN1, PPIB, PPP1R37, PPP6R1, PRCC, PRDM4, PRMT5, PRPF8, PRPSAP2, PRR14L, PSD3, PSEN1, PSMA5, PSMB8, PSMD11, PSME4, PSMG2, PTBP1, PTEN, PTER, PTHLH, PTP4A2, PTTG1IP, PXDN,
PYCR3, QRICH1, QSOX1, RABL3, RABL6, RACK1, RANBP2, RANBP6, RARS1, RBBP6, RBM27, RBM28, RBM4, RCSD1, RDX, RELB, RETSAT, RIPK1, RNF139, RNF4, RORA, RPEL1, RPL10, RPL13, RPRD2,
SBF2, SCAMP2, SDE2, SDHC, SEC16A, SEC61A1, SELENOI, SELENON, SEMA3A, SENP5, SEPHS2, SERINC3, SERP1, SERPINB5, SESN2, SET, SETD5, SGSH, SH3BP4, SHKBP1, SIPA1L1, SIX4, SKP1, SLC16A1, SLC25A39,
SLC26A6, SLC35E2B, SLC35E4, SLC38A1, SLC39A10, SLC44A1, SLC60A2, SLC6A6, SLC71A2, SLC7A1, SLC7A5, SMAD3, SMG1, SNW1, SNX1, SNX12, SNX29, SP3, SPEN, SRF, SRP72, SRRM2, SS18, ST14, ST3GAL1,
STAMBP, STAT2, STAT3, SUCO, SYNCRIP, SYVN1, TAB2, TACC3, TACSTD2, TAF6, TCERG1, TENT4A, TFIP11, TGM2, THAP1, THAP4, THBS1, TINAGL1, TIPARP, TLE3, TMC5, TMEM203, TMEM209, TMUB1, TNC,
TOM1L1, TOMM34, TOP1, TPCN1, TPP1, TPX2, TRIM3, TRIM8, TRRAP, TSC1, TSC22D3, TSLIG2, TSSC4, TTLL4, TUT1, UBE2G2, UBE2J1, UBE2N, UBE2R2, UBIAD1, UBL5, UBN1, UBR2, UROD, USP36,
USP46, VAMP7, VCL, VIRMA, VKORC1L1, VPS13C, VPS36, VPS39, VPS51, WDR82, WRAP73, WWTR1, XPNPEP1, XPO1, XRN1, YWHAE, YY1, ZBED3, ZBTB4, ZC3HAV1, ZDHHC9, ZFHX3, ZFP36L1, ZFYVE26, ZGPAT,
ZHX1, ZKSCAN1, ZMIZ1, ZNF121, ZNF207, ZNF217, ZNF236, ZNF384, ZNF431, ZNF44, ZNF644, ZNF669, ZNF804A, ZZZ3
